GO term: positive regulation of double-strand break repair via nonhomologous end joining
Species: Saccharomyces cerevisiae S288C
Database: Gene Ontology annotations
Description: Any process that activates or increases the frequency, rate or extent of double-strand break repair via nonhomologous end joining.
Identifier: GO:2001034
Synonyms: positive regulation of NHEJ
Parent terms: is a positive regulation of double-strand break repair; is a regulation of double-strand break repair via nonhomologous end joining
Regulates: positively regulates double-strand break repair via nonhomologous end joining
Aspect: biological process
Evidence codes: IMP mutant phenotype

Genes annotated directly (6):
- CDC13 (telomere-binding protein CDC13): involved in, IMP PMID:40675158
- HMO1 (Hmo1p): involved in, IMP PMID:28336179
- PPH3 (phosphoprotein phosphatase PP4 catalytic subunit PPH3): involved in, IMP PMID:24498054
- PSY2 (Psy2p): involved in, IMP PMID:24498054
- STN1 (Stn1p): involved in, IMP PMID:40675158
- TEN1 (Ten1p): involved in, IMP PMID:40675158

Complexes and other annotated entities (1):
- CST complex: involved in, IMP PMID:40675158
